actin filament binding (GO:0051015)
Caenorhabditis elegans, WormEnrichr library GO Molecular Function 2018

Set type: genes annotated to a Gene Ontology molecular function

Genes (41):
- add-1 (Adducin-related protein 1;Class II aldolase/adducin N-terminal domain-containing protein)
- add-2 (Adducin-related protein 2;Class II aldolase/adducin N-terminal domain-containing protein)
- aipl-1 (Anaphase-promoting complex subunit 4-like WD40 domain-containing protein)
- ani-1 (Anillin-like protein 1)
- arx-3 (Actin-related protein 2/3 complex subunit)
- arx-4 (putative actin-related protein 2/3 complex subunit 2)
- arx-5 (putative actin-related protein 2/3 complex subunit 3)
- arx-7 (Actin-related protein 2/3 complex subunit 5)
- B0280.2 (uncharacterized protein)
- C31C9.6 (WH1 domain-containing protein)
- C46H11.3 (putative actin-related protein 2/3 complex subunit 5)
- cap-1 (F-actin-capping protein subunit alpha)
- cap-2 (F-actin-capping protein subunit beta)
- eps-8 (SAM domain-containing protein;SH3 domain-containing protein)
- frg-1 (Protein FRG1 homolog)
- gsnl-1 (Gelsolin-like protein 1)
- hipr-1 (Huntington interacting protein related 1)
- hmp-1 (Alpha-catenin-like protein hmp-1;Vinculin)
- ipla-2 (Intracellular phospholipase A2)
- ipla-3 (Phospholipase A(2);phospholipase A2)
- ketn-1 (Kettin homolog)
- lev-11 (Levamisole resistant protein 11;Tropomyosin;Tropomyosin isoforms a/b/d/f;Tropomyosin isoforms c/e)
- nab-1 (Neurabin-1)
- plst-1 (Calponin-homology (CH) domain-containing protein)
- pod-1 (Coronin-7)
- samp-1 (Transmembrane protein 201 homolog)
- tag-138 (ENTH domain-containing protein)
- ttn-1 (Ig-like domain-containing protein;Titin;Titin homolog)
- twf-2 (Twinfilin)
- unc-115 (Actin-binding lim zn-finger protein limatin involved in axon guidance)
- unc-22 (Twitchin;non-specific serine/threonine protein kinase)
- unc-53 (Adapter protein unc-53;Calponin-homology (CH) domain-containing protein)
- unc-54 (Myosin-4)
- unc-60 (Actin-depolymerizing factor 2)
- unc-78 (Actin-interacting protein 1)
- unc-87 (Protein unc-87)
- unc-94 (Tropomodulin)
- vab-10 (Calponin-homology (CH) domain-containing protein;GAR domain-containing protein;Microtubule-actin cross-linking factor 1;Nesprin-1;Spectrin beta chain)
- wip-1 (WH2 domain-containing protein)
- wsp-1 (CRIB domain-containing protein)
- Y18D10A.22 (pseudo)
